# presynaptic cytosol

Organism: Bos taurus
Source: Gene Ontology annotations
Aspect: cellular component
Evidence codes: IEA electronic annotation

The region of the cytosol consisting of all cytosol that is part of the presynapse.

Genes annotated directly: is active in, IEA (11):
- LRRK2 (leucine rich repeat kinase 2)
- FBXO45 (F-box protein 45)
- ARL6IP5 (ADP ribosylation factor like GTPase 6 interacting protein 5)
- FUS (FUS RNA binding protein)
- PIAS1 (protein inhibitor of activated STAT 1)
- SENP7 (SUMO specific peptidase 7)
- PIAS3 (protein inhibitor of activated STAT 3)
- HTT (huntingtin)
- CALM2 (calmodulin 2)
- SENP5 (SUMO specific peptidase 5)
- PRKCB (protein kinase C beta)

Identifier: GO:0099523
Parent terms: is a cytosol; part of presynapse
